Organism: Mus musculus
Source: CellMarker 2.0
Tissue: Fetal liver
Condition: normal

Marker genes (4):
- Gmfg (glia maturation factor, gamma): experiment (PMID 32690901)
- Itga2b (integrin alpha 2b): experiment (PMID 32690901)
- Pf4 (platelet factor 4): experiment (PMID 32690901)
- Ptprc (protein tyrosine phosphatase receptor type C): reported as Cd45; experiment (PMID 32690901)

Cell type: Megakaryocyte, Fetal liver
Cell Ontology: CL:0000556
Papers: Comparative analysis of cell lineage differentiation during hepatogenesis in humans and mice at the single-cell transcriptome level. Cell research 2020 (PMID 32690901)
